Organism: Saccharomyces cerevisiae S288C
Source: Saccharomyces Genome Database phenotype annotations

Genes whose perturbation gives this phenotype (11):
- FIG2 (Fig2p): overexpression, classical genetics, adherence to agar PMID:11027318
- BTN2 (Btn2p): overexpression, classical genetics, adhesion to plastic PMID:18554307
- ARO10 (phenylpyruvate decarboxylase ARO10): overexpression, homozygous diploid, increased adhesion relative to wt but less than that observed when ARO8 or ARO9 are overexpressed, u PMID:33852023
- ARO8 (bifunctional 2-aminoadipate transaminase/aromatic-amino-acid:2-oxoglutarate transaminase): overexpression, homozygous diploid, increased adhesion with the majority of colonies remaining on the plates using a plate-wash assay PMID:33852023
- FLO11 (Flo11p): overexpression, classical genetics, adherence to agar PMID:11027318; overexpression, classical genetics, increased adherence to both polystyrene and glass PMID:17233763
- IRA2 (Ras GTPase activating protein IRA2): null, classical genetics, increased adhesive growth assayed by washing the agar surface with a stream of water PMID:33901283; null, homozygous diploid, increased adhesive growth assayed by washing the agar surface with a stream of water PMID:33901283
- IRA1 (GTPase-activating protein IRA1): null, classical genetics, increased adhesive growth assayed by washing the agar surface with a stream of water PMID:33901283
- FLO9 (flocculin FLO9): overexpression, classical genetics, adherence to polystyrene PMID:19087208
- FLO10 (Flo10p): overexpression, classical genetics, adherence to agar PMID:11027318
- ARO9 (aromatic-amino-acid:2-oxoglutarate transaminase): overexpression, homozygous diploid, increased adhesion with the majority of colonies remaining on the plates using a plate-wash assay PMID:33852023
- FLO5 (flocculin FLO5): overexpression, classical genetics, adherence to polystyrene PMID:19087208

Phenotype: adhesion: increased
Adherence to a substrate in the environment or in a host.
